Relations of Homo sapiens HAMP in MSigDB transcription factor motif sets, through Pathway Commons

HAMP has its expression controlled by GATA1; RFX1; STAT5A; STAT5B.